# 10-formyltetrahydrofolate catabolic process

Organism: Xenopus laevis
Source: Gene Ontology annotations
Aspect: biological process
Evidence codes: IEA electronic annotation; ISS sequence or structural similarity

The chemical reactions and pathways resulting in the breakdown of 10-formyltetrahydrofolate, the formylated derivative of tetrahydrofolate.

Genes annotated directly (3):
- aldh1l2.L (aldehyde dehydrogenase 1 family member L2 L homeolog): acts upstream of or within, IEA
- aldh1l2.S (aldehyde dehydrogenase 1 family member L2 S homeolog): acts upstream of or within, IEA
- aldh1l1.L (aldehyde dehydrogenase 1 family member L1 L homeolog): acts upstream of or within, IEA; ISS

Identifier: GO:0009258
Synonyms: 10-formyl-THF catabolic process; 10-formyl-THF catabolism; 10-formyltetrahydrofolate breakdown; 10-formyltetrahydrofolate catabolism; 10-formyltetrahydrofolate degradation
Parent terms: is a 10-formyltetrahydrofolate metabolic process; is a folic acid-containing compound catabolic process; is a dicarboxylic acid catabolic process
